# Coffin-Siris syndrome 7

Organism: Rattus norvegicus
Source: Alliance of Genome Resources disease annotations
Evidence codes: IEA electronic annotation

A Coffin-Siris syndrome characterized by global developmental delay with mild to moderate intellectual disability, speech impairment, behavioral abnormalities, poor overall growth, coarse facial features, and hypoplastic fifth toenails that has material basis in heterozygous mutation in the DPF2 gene on chromosome 11q13.1.

Associated genes (1):
- Dpf2 (double PHD fingers 2): implicated via orthology, IEA based on DPF2 (Hsa)

Identifier: DOID:0112369
Synonyms: CSS7
Parent terms: is a Coffin-Siris syndrome
